microRNA set: Ctbp2
Species: Mus musculus
Database: miEAA, NPInter mature

microRNAs (1):
mmu-miR-1a-3p
